# inner ear receptor cell stereocilium organization

Organism: Canis lupus familiaris
Source: Gene Ontology annotations
Aspect: biological process
Evidence codes: IBA biological aspect of ancestor; IEA electronic annotation

A process that is carried out at the cellular level which results in the assembly, arrangement of constituent parts, or disassembly of a stereocilium. A stereocilium is an actin-based protrusion from the apical surface of inner ear receptor cells.

Genes annotated directly (4):
- WHRN (whirlin): involved in, IEA
- GRXCR1 (glutaredoxin and cysteine rich domain containing 1): involved in, IBA; IEA
- IFT88 (intraflagellar transport 88): involved in, IBA; IEA
- USH1C (USH1 protein network component harmonin): involved in, IEA

Further genes annotated to more specific terms (5):
- CLRN2 (clarin 2)
- MYO3B (myosin IIIB)
- PDZD7 (PDZ domain containing 7)
- PLS1 (plastin 1)
- TPRN (taperin)

Identifier: GO:0060122
Synonyms: inner ear hair cell receptor stereocilium organization; inner ear receptor stereocilium organisation
Parent terms: is a neuron projection development; part of inner ear receptor cell development
Child terms with annotated genes: auditory receptor cell stereocilium organization (6); vestibular receptor cell stereocilium organization (1); stereocilium maintenance (1)
